Curated gene-disease associations, Comparative Toxicogenomics Database
Organism: Homo sapiens

Winchester syndrome: MMP14 (OMIM 277950)
Winkelman Bethge Pfeiffer syndrome: LHX3 (OMIM 221750)
Winter Shortland Temple syndrome: SMO (OMIM 601707)
Wiskott-Aldrich Syndrome: WAS (PMID 11598004); WIPF1 (OMIM 614493)
Witkop syndrome: MSX1 (OMIM 189500)
Wolcott-Rallison syndrome: EIF2AK3 (OMIM 226980)
Wolff-Parkinson-White Syndrome: PRKAG2 (OMIM 194200)
Wolfram Syndrome: WFS1 (PMID 24705017)
Wolfram Syndrome 2: CISD2 (PMID 24705017)
Wolfram-Like Syndrome, Autosomal Dominant: WFS1 (OMIM 614296)
Woodhouse Sakati syndrome: DCAF17 (OMIM 241080)
Woolly Hair, Autosomal Recessive: KRT25 (OMIM 616760)
Woolly hair, congenital: LIPH (PMID 23066499)
Worth syndrome: LRP5 (OMIM 144750)
Wounds, Penetrating: HGF (PMID 12890377)
Wrinkly skin syndrome: ATP6V0A2 (PMID 18157129)
X Inactivation, Familial Skewed, 1: XIST (OMIM 300087)
X-Linked Chondrodysplasia Punctata 1: ARSL (PMID 18348268, 7720070)
X-Linked Combined Immunodeficiency Diseases: IL2RG (OMIM 300400, 312863)
X-Linked Emery-Dreifuss Muscular Dystrophy: FHL1 (OMIM 300696)
X-linked mental retardation Gustavson type: RBMX (OMIM 309555)
X-linked sideroblastic anemia: ALAS2 (PMID 18637800)
XFE Progeroid Syndrome: ERCC4 (OMIM 610965)
XIA-GIBBS SYNDROME: AHDC1 (OMIM 615829)
Xanthinuria, Type I: XDH (OMIM 278300)
Xanthinuria, Type II: MOCOS (PMID 29935280)
Xanthomatosis: ABCG5 (PMID 11138003)
Xanthomatosis, Cerebrotendinous: CYP27A1 (PMID 12117727, 15795599, 17444890, 19801147)
Xerocytosis, hereditary: KCNN4 (OMIM 616689)
Xeroderma Pigmentosum: POLH (PMID 22745795); XPA (PMID 24084170); XPC (PMID 24084170)
Xeroderma Pigmentosum, Complementation Group B: ERCC3 (OMIM 610651)
Xeroderma Pigmentosum, Complementation Group C: XPC (OMIM 278720)
Xeroderma Pigmentosum, Complementation Group D: ERCC2 (OMIM 278730)
Xeroderma Pigmentosum, Complementation Group E: DDB2 (PMID 24753253)
Xeroderma Pigmentosum, Complementation Group F: ERCC4 (OMIM 278760)
Xeroderma Pigmentosum, Complementation Group G: ERCC5 (OMIM 278780)
Xeroderma pigmentosum, variant type: POLH (OMIM 278750)
YOU-HOOVER-FONG SYNDROME: TELO2 (OMIM 616954)
Yao syndrome: NOD2 (OMIM 617321)
Yellow Nail Syndrome: CELSR1 (OMIM 153300)
